Organism: Caenorhabditis elegans
Source: WormEnrichr library Phenotypes WormBase 2018
Set type: genes associated with a phenotype

Genes (27):
abi-1 amph-1 apa-2 cdc-42 cdt-2 chc-1 cup-1 cup-3 dyn-1 gex-2 gex-3 mca-3 mtm-6 nrf-5 puf-10 puf-5 puf-6 puf-7 rab-35 rme-1 rme-2 rme-4 vha-1 vha-13 vha-4
vha-8 wve-1

Set: uptake of yolk defective WBPhenotype:0001762
